NAD binding
Homo sapiens, Harmonizome dataset GO Molecular Function Annotations 2023

Link: http://amigo.geneontology.org/amigo/term/GO:0051287
Set type: molecular function
Association: gene-molecular function associations from curated gene annotations
Measurement: association by literature curation

Genes (27):
ADH4 ALDH1A1 ALDH1B1 ALDH2 BDH2 CRYL1 CRYZ CTBP1 GLUD1 HADHA HPGD HSD17B8 ME1 NNT NUDT6 PARP15 PARP9 QDPR RNLS SIRT1 SIRT2 SIRT3 SIRT5 SIRT6 SORD
UXS1 ZC3HAV1
